Phenotype: absent follicular dendritic cells
Species: Mus musculus
Database: Mouse Genome Informatics, Mammalian Phenotype annotations of single-gene genotypes
Description: absence of cells with extensive dendritic processes found in the B cell areas (primary follicles and germinal centers) of lymphoid tissue; follicular dendritic cells have Fc receptors and C3b receptors, and hold antigen in the form of immune complexes on their surfaces for long periods and can present antigen to B cells during an immune response
Identifier: MP:0008201
Parent terms: is a decreased follicular dendritic cell number

Genes whose perturbation gives this phenotype (8):
- Cxcl13 (C-X-C motif chemokine ligand 13): Cxcl13<tm1Cys>/Cxcl13<tm1Cys> PMID:10917533
- Cxcr5 (C-X-C motif chemokine receptor 5): Cxcr5<tm1Lipp>/Cxcr5<tm1Lipp> PMID:10917533
- Ighm (immunoglobulin heavy constant mu): Ighm<tm1Cgn>/Ighm<tm1Cgn> PMID:15004164
- Ltb (lymphotoxin B): Ltb<tm1Kpf>/Ltb<tm1Kpf> PMID:10586051; Ltb/Tnf<tm1.1Dvk>/Ltb/Tnf<tm1.1Dvk> PMID:10586051
- Ltbr (lymphotoxin B receptor): Ltbr<tm1Mmat>/Ltbr<tm1Mmat> PMID:21441458
- Map3k14 (mitogen-activated protein kinase kinase kinase 14): Map3k14<aly>/Map3k14<aly> PMID:10319865
- Tnf (tumor necrosis factor): Tnf<tm1Gkl>/Tnf<tm1Gkl> PMID:9177215; Tnf<tm1Ljo>/Tnf<tm1Ljo> PMID:15832287; Tnf<tm3Gkl>/Tnf<tm3Gkl> PMID:16983719; 1 more
- Tnfrsf1a (tumor necrosis factor receptor superfamily, member 1a): Tnfrsf1a<tm1Blt>/Tnfrsf1a<tm1Blt> PMID:9177215
